chitin-based embryonic cuticle biosynthetic process
Drosophila melanogaster, Gene Ontology annotations

Synthesis, including the chemical reactions and pathways resulting in the formation of chitin and other components, and deposition of a chitin-based embryonic cuticle by the underlying epidermal epithelium. This tough, waterproof cuticle layer is essential to provide structural integrity of the larval body. An example of this is found in Drosophila melanogaster.

Identifier: GO:0008362
Parent terms: is a chitin-based cuticle development
Aspect: biological process
Evidence codes: IMP mutant phenotype

Genes annotated directly (15):
- Apc2 (Adenomatous polyposis coli 2): involved in, IMP PMID:16720878
- Cht2 (Chitinase 2): involved in, IMP PMID:26838602
- dib (disembodied): involved in, IMP PMID:10976044
- dpy (dumpy): involved in, IMP PMID:15657084
- ecd (ecdysoneless): involved in, IMP PMID:12958367
- EcR (Ecdysone receptor): involved in, IMP PMID:12958367
- exp (expansion): involved in, IMP PMID:36689563
- gammaCOP (Coat Protein (coatomer) gamma): involved in, IMP PMID:18802472
- grh (grainy head): involved in, IMP PMID:12019232
- kkv (krotzkopf verkehrt): involved in, IMP PMID:12019232; IMP PMID:15747378; IMP PMID:36689563
- mmy (mummy): involved in, IMP PMID:16277981
- pio (piopio): involved in, IMP PMID:15657084
- pot (papillote): involved in, IMP PMID:15657084
- puc (puckered): involved in, IMP PMID:16079158
- reb (rebuf): involved in, IMP PMID:36689563
